# PD129046

Organism: Homo sapiens
Source: Probes & Drugs

Targets (4):
- PDK1 (pyruvate dehydrogenase kinase 1): biochemical pActivity 7.09
- PDK3 (pyruvate dehydrogenase kinase 3): biochemical pActivity 7.09
- PDK4 (pyruvate dehydrogenase kinase 4): biochemical pActivity 7.09
- PDK2 (pyruvate dehydrogenase kinase 2): biochemical pActivity 7.09
